# GO0032026 response to magnesium ion

Organism: Rattus norvegicus
Source: miEAA, miRWalk GO mature

microRNAs (3):
- rno-miR-322-5p
- rno-miR-16-5p
- rno-miR-15a-5p
